# Moebius syndrome ORPHA:570

Organism: Homo sapiens
Source: Enrichr library Orphanet Augmented 2021
Set type: genes associated with a disease
Resource: http://www.orphadata.org/

Genes (102):
- UTRN (utrophin)
- MTR (5-methyltetrahydrofolate-homocysteine methyltransferase)
- SPEN (spen family transcriptional repressor)
- UBR3 (ubiquitin protein ligase E3 component n-recognin 3)
- ZFYVE16 (zinc finger FYVE-type containing 16)
- HECTD4 (HECT domain E3 ubiquitin protein ligase 4)
- MON2 (MON2 regulator of endosome-to-Golgi trafficking)
- ZZEF1 (zinc finger ZZ-type and EF-hand domain containing 1)
- VPS13D (vacuolar protein sorting 13 homolog D)
- SMG1 (SMG1 nonsense mediated mRNA decay associated PI3K related kinase)
- TNRC6A (trinucleotide repeat containing adaptor 6A)
- CHD9 (chromodomain helicase DNA binding protein 9)
- DNAJC13 (DnaJ heat shock protein family (Hsp40) member C13)
- MYCBP2 (MYC binding protein 2)
- EEA1 (early endosome antigen 1)
- HERC2 (HECT and RLD domain containing E3 ubiquitin protein ligase 2)
- KMT2C (lysine methyltransferase 2C)
- ANKRD17 (ankyrin repeat domain 17)
- ZFYVE26 (zinc finger FYVE-type containing 26)
- ZNF638 (zinc finger protein 638)
- SIK2 (salt inducible kinase 2)
- RANBP2 (RAN binding protein 2)
- MYO9A (myosin IXA)
- SBF2 (SET binding factor 2)
- HERC1 (HECT and RLD domain containing E3 ubiquitin protein ligase family member 1)
- BOD1L1 (biorientation of chromosomes in cell division 1 like 1)
- HOOK3 (hook microtubule tethering protein 3)
- USP34 (ubiquitin specific peptidase 34)
- CDK13 (cyclin dependent kinase 13)
- SZT2 (SZT2 subunit of KICSTOR complex)
- KIDINS220 (kinase D interacting substrate 220)
- NBPF9 (NBPF member 9)
- TAF1 (TATA-box binding protein associated factor 1)
- SLF2 (SMC5/6 complex localization factor 2)
- UBR4 (ubiquitin protein ligase E3 component n-recognin 4)
- SPAG9 (sperm associated antigen 9)
- MED13 (mediator complex subunit 13)
- CEP170 (centrosomal protein 170)
- SNED1 (sushi, nidogen and EGF like domains 1)
- KMT2A (lysine methyltransferase 2A)
- ZNF407 (zinc finger protein 407)
- REV3L (REV3 like, DNA directed polymerase zeta catalytic subunit)
- HERC2P9 (HERC2 pseudogene 9)
- AAK1 (AP2 associated kinase 1)
- ZEB2 (zinc finger E-box binding homeobox 2)
- CPLANE1 (ciliogenesis and planar polarity effector complex subunit 1)
- ERC1 (ELKS/RAB6-interacting/CAST family member 1)
- ZNF621 (zinc finger protein 621)
- USP24 (ubiquitin specific peptidase 24)
- HERC2P2 (HERC2 pseudogene 2)
- SECISBP2L (SECIS binding protein 2 like)
- PLXND1 (plexin D1)
- UBN2 (ubinuclein 2)
- PEAK1 (pseudopodium enriched atypical kinase 1)
- TAOK1 (TAO kinase 1)
- NPHP3 (nephrocystin 3)
- VPS13C (vacuolar protein sorting 13 homolog C)
- DYNC1H1 (dynein cytoplasmic 1 heavy chain 1)
- ZNF106 (zinc finger protein 106)
- BRD10 (bromodomain containing 10)
- RAPGEF2 (Rap guanine nucleotide exchange factor 2)
- ALMS1 (ALMS1 centrosome and basal body associated protein)
- VPS13B (vacuolar protein sorting 13 homolog B)
- CEP350 (centrosomal protein 350)
- SENP6 (SUMO specific peptidase 6)
- GOLGB1 (golgin B1)
- PHC3 (polyhomeotic homolog 3)
- SYNE1 (spectrin repeat containing nuclear envelope protein 1)
- AFF4 (ALF transcription elongation factor 4)
- WDFY3 (WD repeat and FYVE domain containing 3)
- ADGRA2 (adhesion G protein-coupled receptor A2)
- BAZ2B (bromodomain adjacent to zinc finger domain 2B)
- BMPR2 (bone morphogenetic protein receptor type 2)
- BIRC6 (baculoviral IAP repeat containing 6)
- WNK1 (WNK lysine deficient protein kinase 1)
- APC (APC regulator of Wnt signaling pathway)
- ATG2B (autophagy related 2B)
- CHD6 (chromodomain helicase DNA binding protein 6)
- EPG5 (ectopic P-granules 5 autophagy tethering factor)
- DNAAF9 (dynein axonemal assembly factor 9)
- TNS1 (tensin 1)
- BLTP1 (bridge-like lipid transfer protein family member 1)
- ROCK2 (Rho associated coiled-coil containing protein kinase 2)
- STARD9 (StAR related lipid transfer domain containing 9)
- ATP2B4 (ATPase plasma membrane Ca2+ transporting 4)
- NR2C2 (nuclear receptor subfamily 2 group C member 2)
- PIKFYVE (phosphoinositide kinase, FYVE-type zinc finger containing)
- LRP1 (LDL receptor related protein 1)
- ASH1L (ASH1 like histone lysine methyltransferase)
- NFAT5 (nuclear factor of activated T cells 5)
- NIPBL (NIPBL cohesin loading factor)
- AP000769
- AGO3 (argonaute RISC catalytic component 3)
- HECTD1 (HECT domain E3 ubiquitin protein ligase 1)
- MACF1 (microtubule actin crosslinking factor 1)
- MED13L (mediator complex subunit 13L)
- HELZ (helicase with zinc finger)
- BPTF (bromodomain PHD finger transcription factor)
- TTC28 (tetratricopeptide repeat domain 28)
- TTC3 (tetratricopeptide repeat domain 3)
- TRIP12 (thyroid hormone receptor interactor 12)
- AKAP11 (A-kinase anchoring protein 11)
